Organism: Candida parapsilosis CDC317
Source: Gene Ontology annotations
Aspect: molecular function
Evidence codes: IEA electronic annotation

Genes annotated directly: enables, IEA (8):
CPAR2_807800 CPAR2_101000 SUI2 DED1 TIF4631 CPAR2_401170 EIF4E CPAR2_502370

GO term: translation initiation factor activity
Functions in the initiation of ribosome-mediated translation of mRNA into a polypeptide.
Identifier: GO:0003743
Parent terms: is a translation factor activity
